Disease: Aicardi-Goutieres syndrome 6
Species: Homo sapiens
Database: Rat Genome Database disease ontology annotations
Description: A Aicardi-Goutieres syndrome that has material basis in homozygous or compound heterozygous mutation in the ADAR gene on chromosome 1q21.3.
Identifier: DOID:0061360
Synonyms: AGS6
Parent terms: is a Aicardi-Goutieres syndrome; is a autosomal recessive disease
Evidence codes: IAGP association of genotype and phenotype

Genes annotated directly (1):
- ADAR (adenosine deaminase RNA specific): IAGP from ClinVar; IAGP from OMIM; IAGP from ClinVar PMID:15102079; 26 more
